Organism: Homo sapiens
Source: Gene Ontology annotations
Aspect: molecular function
Evidence codes: EXP inferred from experiment; IBA biological aspect of ancestor; IDA direct assay; NAS non-traceable author statement; TAS traceable author statement

Genes annotated directly (2):
- SLC35D2 (solute carrier family 35 member D2): enables, EXP PMID:15082721; IDA PMID:15082721; EXP PMID:15607426; NAS PMID:9927678; 1 more
- SLC35E3 (solute carrier family 35 member E3): enables, IBA

Further genes annotated to more specific terms (12):
- SLC35G3 (solute carrier family 35 member G3)
- SLC35B4 (solute carrier family 35 member B4)
- SLC35A5 (solute carrier family 35 member A5)
- SLC35A3 (solute carrier family 35 member A3)
- SLC35B1 (solute carrier family 35 member B1)
- SLC35A1 (solute carrier family 35 member A1)
- SLC35C1 (solute carrier family 35 member C1)
- SLC35D1 (solute carrier family 35 member D1)
- SLC35D4 (solute carrier family 35 member D4)
- SLC35D3 (solute carrier family 35 member D3)
- SLC35A4 (solute carrier family 35 member A4)
- SLC35A2 (solute carrier family 35 member A2)

GO term: nucleotide-sugar transmembrane transporter activity
Enables the transfer of a nucleotide-sugar from one side of a membrane to the other. A nucleotide-sugar is any nucleotide in which the distal phosphoric residue of a nucleoside 5'-diphosphate is in glycosidic linkage with a monosaccharide or monosaccharide derivative.
Identifier: GO:0005338
Parent terms: is a organophosphate ester transmembrane transporter activity; is a nucleobase-containing compound transmembrane transporter activity; is a carbohydrate derivative transmembrane transporter activity
Child terms with annotated genes: pyrimidine nucleotide-sugar transmembrane transporter activity (12); purine nucleotide-sugar transmembrane transporter activity (2)
